Intestinal Epithelial Stem cell:Intestine
Homo sapiens, Enrichr library CellMarker Augmented 2021

Set type: marker genes of a cell type
Resource: http://biocc.hrbmu.edu.cn/CellMarker/

Genes (96):
- SDC4 (syndecan 4)
- CAV1 (caveolin 1)
- HRH1 (histamine receptor H1)
- SPRED1 (sprouty related EVH1 domain containing 1)
- NECTIN3 (nectin cell adhesion molecule 3)
- F3 (coagulation factor III, tissue factor)
- SERPINE1 (serpin family E member 1)
- ERRFI1 (ERBB receptor feedback inhibitor 1)
- ANGPTL4 (angiopoietin like 4)
- SPRY2 (sprouty RTK signaling antagonist 2)
- ARSJ (arylsulfatase family member J)
- SRPX (sushi repeat containing protein X-linked)
- TEAD1 (TEA domain transcription factor 1)
- LOXL2 (lysyl oxidase like 2)
- BCAR1 (BCAR1 scaffold protein, Cas family member)
- EPHA2 (EPH receptor A2)
- FJX1 (four-jointed box kinase 1)
- BCAR3 (BCAR3 adaptor protein, NSP family member)
- GPX8 (glutathione peroxidase 8 (putative))
- SRPX2 (sushi repeat containing protein X-linked 2)
- SHB (SH2 domain containing adaptor protein B)
- DKK1 (dickkopf Wnt signaling pathway inhibitor 1)
- MMP14 (matrix metallopeptidase 14)
- ADAM9 (ADAM metallopeptidase domain 9)
- GPR39 (G protein-coupled receptor 39)
- LAMB1 (laminin subunit beta 1)
- SPATS2L (spermatogenesis associated serine rich 2 like)
- SEMA3A (semaphorin 3A)
- STC1 (stanniocalcin 1)
- GEM (GTP binding protein overexpressed in skeletal muscle)
- CRIM1 (cysteine rich transmembrane BMP regulator 1)
- IGFBP6 (insulin like growth factor binding protein 6)
- S100A16 (S100 calcium binding protein A16)
- GNG12 (G protein subunit gamma 12)
- NT5E (5'-nucleotidase ecto)
- LIF (LIF interleukin 6 family cytokine)
- ITGAV (integrin subunit alpha V)
- ASPH (aspartate beta-hydroxylase)
- DCBLD2 (discoidin, CUB and LCCL domain containing 2)
- FBLIM1 (filamin binding LIM protein 1)
- DSTN (destrin, actin depolymerizing factor)
- OSMR (oncostatin M receptor)
- PLAU (plasminogen activator, urokinase)
- FERMT2 (FERM domain containing kindlin 2)
- ITGA2 (integrin subunit alpha 2)
- CCND1 (cyclin D1)
- PHLDB1 (pleckstrin homology like domain family B member 1)
- NRP2 (neuropilin 2)
- SNX7 (sorting nexin 7)
- FN1 (fibronectin 1)
- GPC1 (glypican 1)
- RHBDF1 (rhomboid 5 homolog 1)
- EMP1 (epithelial membrane protein 1)
- EGFR (epidermal growth factor receptor)
- MET (MET proto-oncogene, receptor tyrosine kinase)
- PHLDA1 (pleckstrin homology like domain family A member 1)
- PARVA (parvin alpha)
- CD276 (CD276 molecule)
- CALU (calumenin)
- CHST3 (carbohydrate sulfotransferase 3)
- AXL (AXL receptor tyrosine kinase)
- P4HA2 (prolyl 4-hydroxylase subunit alpha 2)
- PLK2 (polo like kinase 2)
- TUBB3 (tubulin beta 3 class III)
- MYO1B (myosin IB)
- PPFIBP1 (PPFIB scaffold protein 1)
- EVA1A (eva-1 homolog A, regulator of programmed cell death)
- TM4SF1 (transmembrane 4 L six family member 1)
- ETV4 (ETS variant transcription factor 4)
- WWTR1 (WW domain containing transcription regulator 1)
- SYDE1 (synapse defective Rho GTPase activating protein 1)
- PHLDA2 (pleckstrin homology like domain family A member 2)
- SPRY4 (sprouty RTK signaling antagonist 4)
- RND3 (Rho family GTPase 3)
- NQO1 (NAD(P)H quinone dehydrogenase 1)
- RAI14 (retinoic acid induced 14)
- AMOTL2 (angiomotin like 2)
- FRMD6 (FERM domain containing 6)
- SOWAHC (sosondowah ankyrin repeat domain family member C)
- LMNA (lamin A/C)
- TNFRSF12A (TNF receptor superfamily member 12A)
- PLAT (plasminogen activator, tissue type)
- NCS1 (neuronal calcium sensor 1)
- EHD2 (EH domain containing 2)
- RCN1 (reticulocalbin 1)
- MYO10 (myosin X)
- RPSAP52 (ribosomal protein SA pseudogene 52)
- NAV2 (neuron navigator 2)
- HAS2 (hyaluronan synthase 2)
- SERPINE2 (serpin family E member 2)
- ITGA3 (integrin subunit alpha 3)
- YAP1 (Yes1 associated transcriptional regulator)
- SOX9 (SRY-box transcription factor 9)
- DUSP4 (dual specificity phosphatase 4)
- ETV5 (ETS variant transcription factor 5)
- FOSL1 (FOS like 1, AP-1 transcription factor subunit)
